# response to stress

Organism: Homo sapiens
Source: Harmonizome dataset GO Biological Process Annotations 2015
Set type: biological process

Any process that results in a change in state or activity of a cell or an organism (in terms of movement, secretion, enzyme production, gene expression, etc.) as a result of a disturbance in organismal or cellular homeostasis, usually, but not necessarily, exogenous (e.g. temperature, humidity, ionizing radiation). (Gene Ontology, GO_0006950)

Genes (2624):
AACS, AARS1, AATF, ABAT, ABCA1, ABCC2, ABCC9, ABCF1, ABCF3, ABHD2, ABI1, ABL1, ABL2, ABRAXAS1, ABRAXAS2, ACAA2, ACADS, ACADVL, ACAT1, ACBD5, ACD, ACHE, ACKR1, ACKR2, ACOD1,
ACOT11, ACP5, ACSL6, ACTB, ACTG1, ACTL6A, ACTN4, ACTR2, ACTR3, ACTR5, ACTR8, ACVR1, ADA, ADAM15, ADAM17, ADAM8, ADAM9, ADAMTS4, ADAMTS5, ADAR, ADARB1, ADCY1, ADCY2, ADCY3, ADCY4,
ADCY5, ADCY6, ADCY7, ADCY8, ADCY9, ADCYAP1, ADCYAP1R1, ADD1, ADGRE2, ADGRE5, ADH5, ADIPOQ, ADM, ADNP2, ADORA1, ADORA2A, ADORA2B, ADORA3, ADPRS, ADRA2A, ADRB1, ADRB2, ADRB3, ADSS1, AEN,
AFAP1L2, AGAP3, AGER, AGO1, AGO2, AGO3, AGO4, AGT, AGTR2, AGTRAP, AHCY, AHSA1, AHSG, AIF1, AIFM1, AIM2, AIMP1, AJUBA, AK7, AKIRIN2, AKR1B1, AKR1C3, AKT1, AKT1S1, ALAS2,
ALB, ALDH3A1, ALDH3B1, ALDOC, ALKBH1, ALKBH2, ALKBH3, ALKBH5, ALKBH7, ALKBH8, ALOX15, ALS2, ALYREF, AMFR, ANG, ANGPT2, ANGPT4, ANGPTL4, ANGPTL7, ANKRD1, ANKRD17, ANKRD2, ANKS4B, ANXA1, ANXA3,
ANXA7, AOAH, AOC1, AOC3, AOX1, AP5S1, AP5Z1, APBB1, APC, APCS, APEX1, APEX2, APLF, APOA1, APOA2, APOA5, APOBEC1, APOBEC3B, APOBEC3C, APOBEC3F, APOBEC3G, APOBEC3H, APOC3, APOD, APOE,
APOL1, APOL2, APOL3, APOLD1, APP, APTX, AQP1, AQP2, AQP4, AQP8, AQP9, AREG, ARF4, ARFGAP1, ARG1, ARHGEF19, ARHGEF2, ARHGEF6, ARNT, ARNT2, ARPC1A, ARPC2, ARPC3, ARPC5, ARPP21,
ART1, ASCL2, ASF1A, ASH2L, ASIC3, ASNS, ASS1, ASTE1, ATAD5, ATF1, ATF2, ATF3, ATF4, ATF6, ATF6B, ATG10, ATG12, ATG14, ATG2A, ATG2B, ATG4A, ATG4B, ATG4C, ATG4D, ATG5,
ATG7, ATG9A, ATM, ATMIN, ATOX1, ATP1B1, ATP23, ATP2A1, ATP2A2, ATP2B4, ATP6V0D1, ATP7A, ATR, ATRIP, ATRN, ATRX, ATXN3, ATXN3L, AVP, AVPR1A, AXL, AZU1, B2M, B4GALT1, BABAM1,
BABAM2, BACH1, BAD, BAG6, BAIAP2, BAK1, BARD1, BATF, BATF2, BAX, BAZ1B, BCAS3, BCCIP, BCL10, BCL2, BCL2A1, BCL2L1, BCL2L10, BCL2L11, BCL2L2, BCL3, BCL6, BCLAF1, BDH1, BDKRB1,
BDKRB2, BDNF, BECN1, BHLHA15, BID, BIRC2, BIRC3, BLK, BLM, BLNK, BMAL1, BMP2, BMP6, BMP7, BMPR1B, BMPR2, BMX, BNC1, BNIP3, BNIP3L, BOK, BPI, BPIFA1, BPIFA2, BPIFB1,
BPIFB3, BRCA1, BRCA2, BRCC3, BRD4, BRIP1, BRK1, BRSK1, BRSK2, BST2, BTC, BTG2, BTK, C10orf90, C1QA, C1QB, C1QBP, C1QC, C1R, C1RL, C1S, C2, C3, C3AR1, C4BPA,
C4BPB, C5, C5AR1, C5AR2, C6, C6orf89, C7, C8A, C8B, C8G, C9, CA2, CA3, CA9, CAB39, CACNA1B, CACTIN, CADPS2, CALCA, CALR, CAMK1D, CAMK2A, CAMK2B, CAMK2D, CAMK2G,
CAMK4, CAMLG, CAMP, CAMTA2, CAPN2, CAPN3, CAPZA1, CAPZA2, CARD11, CARD18, CARD9, CARTPT, CASP1, CASP10, CASP12, CASP14, CASP2, CASP3, CASP4, CASP8, CASP9, CASQ1, CAT, CAV1, CCAR2,
CCDC47, CCDC88C, CCK, CCL11, CCL13, CCL16, CCL17, CCL18, CCL19, CCL2, CCL20, CCL21, CCL22, CCL23, CCL24, CCL25, CCL26, CCL3, CCL5, CCL7, CCL8, CCM2, CCM2L, CCN2, CCNA2,
CCNB1, CCND1, CCNG1, CCNH, CCNK, CCNO, CCR1, CCR2, CCR3, CCR4, CCR5, CCR6, CCR7, CCR9, CCRL2, CCS, CD14, CD160, CD163, CD180, CD19, CD1D, CD207, CD209, CD24,
CD247, CD28, CD300C, CD300E, CD300LB, CD36, CD37, CD38, CD3G, CD4, CD40, CD40LG, CD44, CD46, CD48, CD55, CD59, CD5L, CD74, CD80, CD83, CD84, CD86, CD8A, CD9,
CDC14B, CDC42, CDC42EP5, CDC45, CDC5L, CDC7, CDCA5, CDH3, CDH8, CDIP1, CDK1, CDK2, CDK4, CDK5RAP3, CDK7, CDK9, CDKN1A, CDKN1B, CDKN2A, CDKN2AIP, CDO1, CEBPA, CEBPB, CEBPE, CEBPG,
CELA1, CELSR1, CEP164, CEP63, CERT1, CETN1, CETN2, CFB, CFD, CFH, CFHR5, CFI, CFL1, CFP, CGAS, CGREF1, CGRRF1, CHAC1, CHAF1A, CHAF1B, CHCHD6, CHD1L, CHD2, CHD6, CHEK1,
CHEK2, CHGA, CHI3L1, CHID1, CHL1, CHRNA4, CHRNB2, CHST1, CHST2, CHST4, CHUK, CIAO3, CIB1, CIDEB, CINP, CIRBP, CITED2, CLCA1, CLDN3, CLEC10A, CLEC1A, CLEC1B, CLEC2A, CLEC4A, CLEC4C,
CLEC4D, CLEC4M, CLEC5A, CLEC6A, CLEC7A, CLN3, CLN8, CLOCK, CLPB, CLSPN, CLU, CNN2, CNPY3, CNR2, COCH, COL18A1, COL1A1, COL3A1, COLEC12, COMT, COP1, COQ7, CORO1A, CORO1B, COTL1,
CPB2, CPEB1, CPEB2, CPEB4, CPS1, CR1, CR2, CRADD, CRCP, CREB1, CREB3L1, CREB3L2, CREB3L3, CREB3L4, CREBBP, CREBRF, CRH, CRHBP, CRHR1, CRIP1, CRISP3, CRK, CRKL, CRNN, CRP,
CRY1, CRY2, CRYAB, CRYGD, CSF1, CSF1R, CSF3R, CSK, CSNK1D, CSPG5, CST11, CST3, CTC1, CTDSP2, CTH, CTLA4, CTNNA1, CTNNB1, CTSB, CTSG, CTSK, CTSL, CTSS, CTSV, CUL2,
CUL4A, CUL4B, CUL5, CUL7, CX3CL1, CX3CR1, CXCL1, CXCL10, CXCL11, CXCL12, CXCL13, CXCL2, CXCL3, CXCL5, CXCL6, CXCL8, CXCL9, CXCR1, CXCR2, CXCR3, CXCR4, CXCR6, CXXC1, CYBA, CYBB,
CYCS, CYFIP2, CYGB, CYLD, CYP11A1, CYP17A1, CYP1A1, CYP1A2, CYP1B1, CYP2E1, CYP4F11, CYSLTR1, DAB2IP, DAP, DBH, DBI, DCBLD2, DCD, DCDC2, DCLRE1A, DCLRE1B, DCLRE1C, DCN, DCTN1, DDB1,
DDB2, DDIAS, DDIT3, DDIT4, DDOST, DDRGK1, DDX1, DDX11, DDX3X, DDX41, DDX60, DEAF1, DEFA3, DEFA4, DEFA5, DEFA6, DEFB1, DEFB108B, DEFB110, DEFB112, DEFB113, DEFB114, DEFB115, DEFB116, DEFB118,
DEFB119, DEFB121, DEFB123, DEFB124, DEFB125, DEFB126, DEFB127, DEFB128, DEFB129, DEFB131A, DEFB132, DEFB133, DEFB134, DEFB135, DEFB136, DERL1, DERL2, DERL3, DGKK, DHCR24, DHODH, DHRS2, DHX36, DHX58, DHX9,
DICER1, DMAP1, DMBT1, DNA2, DNAJA1, DNAJA2, DNAJA3, DNAJA4, DNAJB1, DNAJB11, DNAJB2, DNAJB4, DNAJB5, DNAJB9, DNAJC10, DNAJC15, DNAJC3, DNAJC4, DOCK1, DPEP1, DPP4, DPYSL3, DRD1, DRD2, DRD4,
DRD5, DROSHA, DSC2, DSP, DST, DTL, DTX3L, DTX4, DUOX1, DUOX2, DUSP1, DUSP10, DUSP19, DUSP28, DUSP3, DUSP4, DUSP6, DUSP7, DUSP9, DYRK2, E2F1, E2F7, ECM1, ECRG4, ECSIT,
ECT2, EDEM1, EDEM2, EDEM3, EDN1, EDNRA, EDNRB, EEPD1, EGF, EGFR, EGLN1, EGLN2, EGLN3, EGR1, EI24, EID3, EIF1, EIF2A, EIF2AK1, EIF2AK2, EIF2AK3, EIF2AK4, EIF2B1, EIF2B2, EIF2B3,
EIF2B4, EIF2B5, EIF2S1, EIF4EBP1, ELANE, ELAPOR1, ELF3, ELK1, ELK3, ELMO1, ELMO2, ELMOD2, ELOB, ELOC, EME1, EME2, EMSY, ENDOV, EP300, EPAS1, EPC2, EPHA2, EPHX2, EPO, EPX,
ERBB2, ERBB3, ERBB4, ERCC1, ERCC2, ERCC3, ERCC4, ERCC5, ERCC6, ERCC6L2, ERCC8, EREG, ERN1, ERN2, ERO1A, ERP27, ERP44, ERRFI1, ESCO2, ETFDH, ETS1, ETV5, EXO1, EXO5, EXOSC4,
EXOSC5, EXTL3, EYA1, EYA2, EYA3, EYA4, EZH2, F11R, F12, F2, F2R, F2RL1, F2RL2, F2RL3, F8, FAAP100, FAAP20, FAAP24, FABP1, FADD, FADS1, FAF2, FAIM2, FAM111A, FAM162A,
FAN1, FANCA, FANCB, FANCC, FANCD2, FANCE, FANCF, FANCG, FANCI, FANCL, FANCM, FAS, FBXL20, FBXO22, FBXO31, FBXO45, FBXO6, FBXO9, FCER1A, FCER1G, FCGR1A, FCGR2A, FCGR3A, FCMR, FCN1,
FCN2, FCN3, FEN1, FER, FES, FFAR3, FGA, FGB, FGF1, FGF10, FGF16, FGF17, FGF18, FGF19, FGF2, FGF20, FGF22, FGF23, FGF3, FGF4, FGF5, FGF6, FGF7, FGF8, FGF9,
FGFR1, FGFR1OP2, FGFR2, FGFR3, FGFR4, FGR, FKBP14, FKBP1B, FKBP4, FMN2, FMO1, FN1, FNDC1, FNIP1, FNIP2, FOS, FOSL1, FOXA3, FOXF1, FOXM1, FOXN1, FOXN3, FOXO1, FOXO3, FOXO4,
FPR2, FRK, FRS2, FSTL1, FUNDC1, FXN, FYN, FZR1, G6PD, GAB1, GAB2, GABARAPL2, GABRA5, GADD45A, GADD45B, GADD45G, GAL, GALP, GAP43, GAS2L1, GAS6, GATA3, GATA4, GATA6, GATM,
GBP1, GBP2, GBP3, GBP6, GCG, GCGR, GCH1, GCK, GCLC, GCLM, GEN1, GFAP, GFPT1, GFRAL, GGT5, GIGYF2, GIP, GIPR, GJA1, GJA4, GJB2, GLI3, GLP1R, GLRX2, GLUL,
GML, GMPR, GNAO1, GNB1, GNG7, GNGT1, GNL1, GNLY, GNPAT, GOSR2, GPAM, GPER1, GPR15LG, GPR68, GPS1, GPS2, GPX1, GPX2, GPX3, GPX4, GPX5, GPX6, GPX7, GPX8, GRAP2,
GRB2, GRHL3, GRIK2, GRIN2A, GRIN2B, GRIN2C, GRK2, GRM7, GSK3A, GSK3B, GSR, GSS, GSTP1, GTF2H1, GTF2H3, GTF2H4, GTF2H5, GTSE1, GZMB, GZMM, H2AC25, H2AX, H2BC1, H2BC11, H2BC12,
H2BC21, HAMP, HAO1, HAS2, HBB, HBEGF, HCK, HDAC2, HDAC3, HDAC4, HDAC5, HDAC6, HDAC9, HDGF, HELQ, HERC2, HERC5, HERPUD1, HERPUD2, HEY2, HFE, HHEX, HIC1, HIF1A, HIF1AN,
HIF3A, HIGD1A, HIKESHI, HILPDA, HINFP, HIPK1, HIPK2, HK2, HLA-E, HLA-G, HLTF, HMGA1, HMGA2, HMGB1, HMGCL, HMGN1, HMOX1, HMOX2, HNMT, HNRNPA0, HOXB13, HP, HP1BP3, HRAS, HRG,
HRH1, HRH4, HSBP1, HSD11B2, HSF1, HSP90AA1, HSP90AB1, HSP90B1, HSPA1L, HSPA2, HSPA4, HSPA4L, HSPA5, HSPA6, HSPA8, HSPB1, HSPB2, HSPB3, HSPB7, HSPD1, HSPE1, HSPH1, HTN1, HTN3, HTR1A,
HTR2C, HTRA2, HUS1, HUS1B, HUWE1, HYAL1, HYAL2, HYAL3, HYOU1, ICAM1, ID2, ID3, IDH1, IDO1, IER3, IFI16, IFI44L, IFIH1, IFIT1, IFIT2, IFIT3, IFIT5, IFITM1, IFITM2, IFITM3,
IFNA10, IFNA14, IFNA16, IFNA17, IFNA2, IFNA21, IFNA4, IFNA5, IFNA6, IFNA7, IFNA8, IFNAR1, IFNB1, IFNE, IFNG, IFNK, IFNL1, IFNL2, IFNL3, IFNL4, IFNLR1, IFNW1, IFT88, IGF1, IGFBP1,
IGFBP4, IGFBP7, IGHMBP2, IKBKB, IKBKE, IKBKG, IL10, IL10RB, IL12A, IL12B, IL13, IL15, IL17A, IL17B, IL17C, IL17D, IL17F, IL17RB, IL17RE, IL18, IL18BP, IL18RAP, IL19, IL1A, IL1B,
IL1RAP, IL1RN, IL20, IL20RB, IL22, IL22RA1, IL23A, IL23R, IL24, IL25, IL26, IL27, IL27RA, IL2RA, IL31RA, IL32, IL34, IL36A, IL36B, IL36G, IL36R, IL36RN, IL37, IL4, IL4R,
IL5, IL5RA, IL6, IL6R, IL9, ILF3, ILRUN, IMMT, ING4, INHBA, INHBB, INIP, INO80, INO80B, INO80C, INO80D, INO80E, INPP5F, INS, INSIG1, INSIG2, INTS3, INTS7, IPCEF1, IPO7,
IRAK1, IRAK2, IRAK4, IREB2, IRF1, IRF3, IRF4, IRF5, IRF7, IRF8, IRF9, IRGM, IRS1, IRS2, ISG15, ISG20, ISL1, ITCH, ITGA2, ITGA9, ITGAL, ITGAM, ITGB1, ITGB2, ITGB3,
ITGB4, ITGB6, ITIH4, ITK, ITPR1, ITPR2, ITPR3, JADE1, JAGN1, JAK1, JAK2, JAK3, JAM3, JCHAIN, JKAMP, JMY, JUN, KASH5, KAT5, KAT6A, KCNA5, KCNC2, KCND2, KCNJ10, KCNJ11,
KCNJ8, KCNK3, KCNMA1, KCNN4, KDELR3, KDM2A, KDM4A, KDM6B, KIF22, KIN, KIR2DL4, KIR2DS1, KIR2DS3, KIR2DS4, KIR3DL1, KIR3DL2, KIR3DS1, KIT, KITLG, KL, KLB, KLF10, KLF15, KLF2, KLF4,
KLHDC3, KLK6, KLK8, KLRC2, KLRC3, KLRC4, KLRD1, KLRG1, KMO, KNG1, KPNA4, KRAS, KRT1, KRT16, KRT20, KRT6A, KRT8, LALBA, LAT, LAT2, LBP, LCK, LCN2, LCP2, LEAP2,
LEP, LGALS1, LGALS3, LGALS3BP, LGMN, LGR4, LIAS, LIG1, LIG3, LIG4, LILRA1, LILRA2, LILRA3, LILRA5, LILRB1, LILRB5, LIMD1, LIMK1, LIPA, LMNA, LOC102724334, LOC102725035, LONP1, LOX, LOXL2,
LPL, LPO, LRRC8A, LRRFIP1, LRRK2, LSP1, LTA, LTA4H, LTB4R, LTF, LXN, LY86, LY96, LYN, LYST, LYVE1, LYZ, MACF1, MACROD1, MACROD2, MAD2L2, MAEL, MALT1, MANF, MAP1LC3A,
MAP1LC3B, MAP1LC3B2, MAP1LC3C, MAP2K1, MAP2K2, MAP2K3, MAP2K4, MAP2K5, MAP2K6, MAP2K7, MAP3K1, MAP3K10, MAP3K11, MAP3K12, MAP3K13, MAP3K20, MAP3K5, MAP3K7, MAP4K1, MAP4K2, MAP4K3, MAP7, MAPK1, MAPK10, MAPK11,
MAPK12, MAPK13, MAPK14, MAPK3, MAPK7, MAPK8, MAPK8IP2, MAPK9, MAPKAP1, MAPKAPK2, MAPKAPK3, MAPKAPK5, MARCO, MARF1, MARVELD3, MASP1, MASP2, MASTL, MATK, MATN2, MATN4, MAVS, MAX, MB, MBD4,
MBL2, MBTPS1, MBTPS2, MC1R, MCL1, MCM7, MCM8, MCM9, MCRS1, MCTS1, MDC1, MDK, MDM2, MDM4, MECOM, MECP2, MEF2A, MEF2C, MEFV, MEIOB, MEN1, MEP1B, METRNL, MFN2, MGARP,
MGLL, MGME1, MGMT, MGST1, MIA3, MICA, MICB, MICU1, MID2, MIF, MINK1, MKNK1, MLF2, MLH1, MLH3, MLST8, MLYCD, MMP14, MMP2, MMP25, MMP3, MMP7, MMS19, MMS22L, MNAT1,
MNDA, MOAP1, MORF4L1, MORF4L2, MOV10, MPG, MPO, MPV17, MR1, MRE11, MRGPRX1, MRPS11, MRPS26, MRPS35, MRPS9, MS4A2, MSH2, MSH3, MSH4, MSH5, MSH6, MSRA, MSRB1, MSRB2, MSRB3,
MST1R, MSTN, MT3, MTA1, MTF1, MTHFR, MTOR, MTSS1, MUC1, MUC5B, MUM1, MUS81, MUTYH, MX1, MX2, MYBBP1A, MYC, MYD88, MYDGF, MYH13, MYH2, MYLK, MYO10, MYO1C, MYO1F,
MYO6, MYOCD, MYOD1, MYOF, NABP1, NABP2, NAIP, NAPRT, NBN, NBR1, NCF1, NCF2, NCK1, NCKAP1, NCKIPSD, NCOA6, NCR1, NCR2, NCR3, NDRG1, NDRG4, NDST1, NDUFA12, NDUFA6, NDUFB4,
NDUFS2, NDUFS8, NEDD4, NEDD4L, NEFL, NEIL1, NEIL2, NEIL3, NEK1, NEK11, NEK4, NEK6, NET1, NEUROD2, NEXMIF, NF1, NFAM1, NFATC1, NFATC2, NFATC3, NFATC4, NFE2L1, NFE2L2, NFKB1, NFKB2,
NFKBIA, NFKBIB, NFKBID, NFKBIZ, NFRKB, NFX1, NGF, NHEJ1, NIBAN1, NIPBL, NKX3-1, NLRC4, NLRC5, NLRP1, NLRP10, NLRP3, NLRP4, NLRP6, NLRX1, NMI, NMNAT3, NMUR2, NOD1, NOD2, NOG,
NOL3, NONO, NOS1, NOS2, NOS3, NOTCH1, NOTCH2, NOX1, NOX4, NPAS2, NPEPPS, NPFF, NPHS1, NPM1, NPPA, NPPC, NPY2R, NR0B1, NR2E1, NR4A1, NR4A2, NR4A3, NRAS, NREP, NRF1,
NRG1, NRG2, NRG4, NRP1, NRROS, NSMCE1, NSMCE2, NSMCE3, NSMCE4A, NTHL1, NTRK1, NTRK2, NTRK3, NUAK1, NUAK2, NUDT1, NUGGC, NUPR1, OAS1, OAS2, OAS3, OASL, OGG1, OLR1, OMA1,
OMG, OPA1, OPRD1, OPRK1, OPRM1, OPTN, OR2H2, ORM1, ORM2, OS9, OSER1, OSM, OTUB1, OTUD5, OTULIN, OXCT1, OXR1, OXSR1, OXT, OXTR, P2RX2, P2RX3, P2RX4, P2RX7, P2RY11,
P4HB, PACRG, PADI4, PAGE1, PAK1, PAK2, PALB2, PANX1, PANX2, PARG, PARK7, PARP1, PARP16, PARP2, PARP3, PARP4, PARP9, PARPBP, PATE4, PAX2, PAX6, PAXIP1, PAXX, PCBP2, PCGF2,
PCLAF, PCNA, PCSK1N, PCSK9, PDCD10, PDCD6, PDE1A, PDE1B, PDE1C, PDE8B, PDGFA, PDGFB, PDGFRA, PDGFRB, PDIA2, PDIA3, PDIA4, PDIA5, PDIA6, PDILT, PDK2, PDK4, PDLIM1, PDPK1, PDPN,
PDX1, PEA15, PELI1, PELI2, PELI3, PENK, PER2, PF4, PF4V1, PFKFB1, PGAP2, PGF, PGLYRP1, PGLYRP2, PGLYRP3, PGLYRP4, PHF1, PHLDA3, PHLPP1, PHLPP2, PICK1, PIDD1, PIF1, PIK3C3, PIK3CA,
PIK3CB, PIK3CD, PIK3CG, PIK3R1, PIK3R2, PIK3R4, PIN1, PINK1, PKD1, PKD2, PKLR, PKN1, PLA2G1B, PLA2G2A, PLA2G2D, PLA2G2E, PLA2G4C, PLA2G6, PLA2R1, PLAA, PLAC8, PLAT, PLAU, PLCG1, PLCG2,
PLD1, PLD2, PLEKHA1, PLGRKT, PLK1, PLK3, PLK5, PLLP, PLOD1, PLOD2, PLP1, PLPP4, PLSCR1, PMAIP1, PML, PMS1, PMS2, PNKP, PNMA1, PNPT1, POFUT3, POLA1, POLB, POLD1, POLD2,
POLD3, POLD4, POLE, POLE2, POLG2, POLH, POLI, POLK, POLL, POLM, POLN, POLQ, POLR1C, POLR1D, POLR2A, POLR2B, POLR2C, POLR2D, POLR2E, POLR2F, POLR2G, POLR2H, POLR2I, POLR2J, POLR2K,
POLR2L, POLR3A, POLR3B, POLR3C, POLR3D, POLR3F, POLR3G, POLR3GL, POLR3H, POLR3K, PON2, POU2F3, POU5F1, PPARA, PPARD, PPARG, PPARGC1A, PPARGC1B, PPBP, PPIF, PPP1R14B, PPP1R15A, PPP2CB, PPP2R5B, PPP2R5D,
PPP3CA, PPP3CB, PPP3R1, PPP5C, PRCP, PRDX1, PRDX2, PRDX3, PRDX5, PRDX6, PREB, PRF1, PRG2, PRIMPOL, PRKAA1, PRKAA2, PRKACA, PRKACB, PRKACG, PRKAR1A, PRKAR1B, PRKAR2A, PRKAR2B, PRKCA, PRKCD,
PRKCE, PRKCG, PRKCQ, PRKCSH, PRKCZ, PRKD1, PRKDC, PRKN, PRKRA, PRMT6, PRNP, PROK2, PROS1, PRPF19, PRSS2, PRSS3, PSEN1, PSEN2, PSG3, PSIP1, PSMA1, PSMA2, PSMA3, PSMA4, PSMA5,
PSMA6, PSMA7, PSMA8, PSMB1, PSMB10, PSMB11, PSMB2, PSMB3, PSMB4, PSMB5, PSMB6, PSMB7, PSMB8, PSMB9, PSMC1, PSMC2, PSMC3, PSMC4, PSMC5, PSMC6, PSMD1, PSMD10, PSMD11, PSMD12, PSMD13,
PSMD14, PSMD2, PSMD3, PSMD4, PSMD5, PSMD6, PSMD7, PSMD8, PSMD9, PSME1, PSME2, PSME3, PSME4, PSMF1, PSTPIP1, PTAFR, PTEN, PTGDR, PTGER3, PTGER4, PTGES, PTGES3, PTGIS, PTGS1, PTGS2,
PTK2, PTK2B, PTK6, PTK7, PTPN1, PTPN11, PTPN6, PTPRC, PTPRCAP, PTPRK, PTPRN, PTTG1, PTX3, PXDN, PXDNL, PXK, PXN, PYCARD, PYCR1, PYDC1, RAB1A, RAB23, RAC1, RAD1, RAD17,
RAD18, RAD21, RAD21L1, RAD23A, RAD23B, RAD50, RAD51, RAD51AP1, RAD51B, RAD51C, RAD51D, RAD52, RAD54B, RAD54L, RAD9A, RAD9B, RAET1E, RAET1G, RAET1L, RAF1, RALB, RAMP2, RARRES2, RASGRP1, RB1CC1,
RBBP5, RBBP7, RBBP8, RBM11, RBM3, RBM4, RBPJ, RBX1, RCAN2, RCSD1, RDM1, REC8, RECQL, RECQL4, RECQL5, REG3A, REG3G, REL, RELA, RELB, RELN, REN, RET, REV1, REV3L,
RFC1, RFC2, RFC3, RFC4, RFC5, RFWD3, RGCC, RGS14, RHBDD1, RHNO1, RHOB, RICTOR, RIF1, RIGI, RIPK1, RIPK2, RIPK3, RNASE3, RNASE4, RNASE6, RNASE7, RNASEH2A, RNASEL, RNF121, RNF125,
RNF135, RNF168, RNF169, RNF175, RNF19B, RNF34, RNF8, RNLS, ROMO1, ROR2, RORA, RPA1, RPA2, RPA3, RPA4, RPAIN, RPL39, RPS27A, RPS27L, RPS3, RPS6KA1, RPS6KA2, RPS6KA3, RPS6KA4, RPS6KA5,
RPS6KA6, RPS6KB1, RPS6KB2, RPTOR, RRAGA, RRAGB, RRAGC, RRAGD, RRM2B, RRP8, RSAD2, RTEL1, RTN4RL1, RTN4RL2, RUVBL1, RUVBL2, RYR1, RYR2, S100A12, S100A14, S100A7, S100A8, S100A9, S100B, S1PR3,
SAA1, SAA2, SAA4, SAMHD1, SARM1, SCAMP5, SCAP, SCARA3, SCARA5, SCARB1, SCFD1, SCG2, SCGB1A1, SCN2A, SCN9A, SCRIB, SCUBE1, SDC1, SDC2, SDF2L1, SDHAF4, SEC31A, SEH1L, SEL1L, SELE,
SELENOK, SELENOP, SELENOS, SELP, SEM1, SEMA7A, SERP1, SERPINA1, SERPINA3, SERPINB6, SERPINE1, SERPINF2, SERPING1, SERPINH1, SESN1, SETD2, SETD7, SETMAR, SETX, SFN, SFPQ, SFR1, SFRP1, SFTPC, SFTPD,
SGK1, SGK2, SGMS1, SH2D1A, SH2D3A, SH2D3C, SHC1, SHISA5, SHPRH, SIGIRR, SIGLEC1, SIGLEC14, SIGLEC15, SIKE1, SIN3A, SIPA1, SIRPB1, SIRT1, SIRT2, SIRT4, SLAMF7, SLAMF8, SLC11A1, SLC11A2, SLC12A2,
SLC12A6, SLC18A2, SLC1A2, SLC1A3, SLC23A2, SLC25A24, SLC27A1, SLC29A1, SLC2A1, SLC2A4, SLC2A8, SLC30A9, SLC39A4, SLC39A5, SLC52A3, SLC6A12, SLC6A2, SLC6A4, SLC7A11, SLC9A1, SLFN11, SLU7, SLX4, SMAD1, SMAD3,
SMAD4, SMAD6, SMAD7, SMAD9, SMARCA5, SMARCAL1, SMARCB1, SMC1A, SMC3, SMC5, SMC6, SMG1, SMUG1, SNCA, SNCG, SNN, SNW1, SOCS6, SOD1, SOD2, SOD3, SOS1, SOX2, SOX4, SP100,
SP140, SPACA3, SPATA18, SPDYA, SPHK1, SPIDR, SPON2, SPP1, SPRR3, SPRTN, SQSTM1, SRC, SREBF1, SREBF2, SRF, SRMS, SRPK1, SRPK2, SRPRA, SRPRB, SRPX, SRSF5, SRXN1, SSC5D, SSR1,
SSRP1, SST, SSTR1, SSTR2, SSTR3, ST20, ST8SIA1, STAB1, STAB2, STAC, STAR, STAT1, STAT2, STAT3, STAT5B, STAT6, STC1, STC2, STING1, STIP1, STK11, STK24, STK25, STK26, STK39,
STOML2, STRA13, STRADB, STT3B, STUB1, STX2, STX4, STXBP4, STYK1, SUGT1, SUMO1, SUPT16H, SUSD4, SUSD6, SUV39H1, SUV39H2, SWI5, SWSAP1, SYF2, SYK, SYVN1, TAB1, TAB2, TAB3, TAC1,
TACC3, TACR1, TACR3, TAF1, TAF9, TANK, TAOK1, TAOK2, TAOK3, TAP1, TARDBP, TAT, TATDN2, TAX1BP1, TBC1D5, TBK1, TBKBP1, TBL2, TBX2, TBX3, TBXA2R, TCAP, TCEA1, TCF7L2, TCIRG1,
TDG, TDP1, TDP2, TEC, TEK, TENT4A, TERF2, TERF2IP, TERT, TFAP4, TFDP3, TFEC, TFF1, TFF3, TFPT, TGFA, TGFB1, TGFB1I1, TGFB2, TGFB3, TGFBR1, TGFBR2, TGFBR3, TH, THAP12,
THBS1, THBS4, THEM4, THEMIS2, THOC1, THRA, TIAL1, TICAM1, TICRR, TIMELESS, TIPE2, TIPIN, TIPRL, TIRAP, TKFC, TLK1, TLK2, TLN1, TLR1, TLR10, TLR2, TLR3, TLR4, TLR5, TLR6,
TLR7, TLR8, TLR9, TMBIM6, TMEM109, TMEM129, TMEM161A, TMF1, TMX1, TMX3, TMX4, TNC, TNF, TNFAIP3, TNFAIP6, TNFAIP8, TNFRSF10B, TNFRSF14, TNFRSF19, TNFRSF1A, TNFRSF1B, TNFRSF4, TNFSF4, TNFSF8, TNIP1,
TNIP2, TNIP3, TNK1, TNK2, TNP1, TNRC6A, TNRC6B, TNRC6C, TOLLIP, TONSL, TOP2A, TOPBP1, TOPORS, TOR1A, TOR1B, TP53, TP53BP1, TP53I11, TP53INP1, TP63, TP73, TPH1, TPM1, TPO, TPP1,
TPR, TPSAB1, TPST1, TRAF2, TRAF3, TRAF6, TRAP1, TRAT1, TREM1, TREM2, TREML1, TREX1, TREX2, TRH, TRIAP1, TRIB1, TRIB3, TRIL, TRIM10, TRIM11, TRIM13, TRIM14, TRIM15, TRIM21, TRIM22,
TRIM25, TRIM26, TRIM27, TRIM28, TRIM31, TRIM32, TRIM35, TRIM4, TRIM5, TRIM56, TRIM62, TRIM8, TRIP12, TRIP13, TRPA1, TRPC6, TRPM2, TRPM8, TRPV2, TRPV3, TRPV4, TRRAP, TSC2, TSC22D2, TSC22D3,
TSC22D4, TSPAN2, TSPAN32, TSPO, TSPYL2, TTC5, TUBB, TUBB4B, TUSC2, TWIST1, TXN, TXN2, TXNDC11, TXNDC2, TXNDC5, TXNDC8, TXNIP, TXNL1, TXNRD1, TXNRD2, TYK2, TYROBP, UACA, UBA1, UBA5,
UBA52, UBA7, UBB, UBC, UBE2A, UBE2B, UBE2D1, UBE2D2, UBE2D3, UBE2E2, UBE2J2, UBE2K, UBE2L6, UBE2N, UBE2NL, UBE2T, UBE2U, UBE2V2, UBE2W, UBQLN1, UBR5, UBXN4, UCHL1, UCHL5, UCK2,
UCN, UCN2, UCN3, UCP2, UCP3, UFC1, UFL1, UFM1, UGT1A1, UHRF1, UIMC1, ULBP1, ULBP2, ULBP3, ULK1, ULK2, ULK3, UMOD, UNC13D, UNC93B1, UNG, UPF1, UPP1, USF1, USP1,
USP10, USP16, USP19, USP28, USP3, USP33, USP46, USP47, USP7, UTS2, UVRAG, UVSSA, VANGL2, VAPB, VASH1, VASN, VAV1, VAV2, VAV3, VCAM1, VCP, VDAC1, VEGFA, VEZF1, VGF,
VHL, VKORC1L1, VNN1, VRK2, VSIG4, VTN, VWF, WAC, WAS, WASF2, WASL, WDFY3, WDR33, WDR45, WDR45B, WDR48, WFDC12, WFS1, WIPF1, WIPF2, WIPF3, WIPI1, WIPI2, WNT1, WNT10B,
WNT16, WNT2B, WNT4, WNT5A, WNT5B, WNT9B, WRN, WTIP, XAB2, XBP1, XCR1, XIAP, XPA, XPC, XRCC1, XRCC2, XRCC3, XRCC4, XRCC5, XRCC6, XYLT1, YAP1, YBX3, YES1, YIF1A,
YOD1, YWHAB, YWHAE, YY1, ZAP70, ZBP1, ZBTB1, ZBTB17, ZBTB32, ZBTB4, ZBTB40, ZC3HAV1, ZFP36, ZFYVE26, ZMAT3, ZNF148, ZNF175, ZNF277, ZNF385A, ZNF443, ZNF580, ZNF830, ZRANB3, ZSWIM7

Link: http://amigo.geneontology.org/amigo/term/GO:0006950
